# Basilar migraine

Organism: Homo sapiens
Source: Enrichr library Rare Diseases AutoRIF Gene Lists
Set type: genes associated with a disease
Resource: https://amp.pharm.mssm.edu/geneshot/

Genes (127):
- TNC (tenascin C)
- RHO (rhodopsin)
- PDE5A (phosphodiesterase 5A)
- PRKN (parkin RBR E3 ubiquitin protein ligase)
- DRD4 (dopamine receptor D4)
- HTT (huntingtin)
- GRIA1 (glutamate ionotropic receptor AMPA type subunit 1)
- CYP19A1 (cytochrome P450 family 19 subfamily A member 1)
- COIL (coilin)
- SLC2A1 (solute carrier family 2 member 1)
- TRPA1 (transient receptor potential cation channel subfamily A member 1)
- C2 (complement C2)
- DRD3 (dopamine receptor D3)
- CAPS (calcyphosine)
- ESR1 (estrogen receptor 1)
- ASL (argininosuccinate lyase)
- INSR (insulin receptor)
- HLA-DRB1 (major histocompatibility complex, class II, DR beta 1)
- AHR (aryl hydrocarbon receptor)
- CD4 (CD4 molecule)
- LEP (leptin)
- NOTCH3 (notch receptor 3)
- RAN (RAN, member RAS oncogene family)
- SCD (stearoyl-CoA desaturase)
- NOS3 (nitric oxide synthase 3)
- BAD (BCL2 associated agonist of cell death)
- BDNF (brain derived neurotrophic factor)
- ABO (ABO, alpha 1-3-N-acetylgalactosaminyltransferase and alpha 1-3-galactosyltransferase)
- POMC (proopiomelanocortin)
- ATP1A1 (ATPase Na+/K+ transporting subunit alpha 1)
- CACNA1A (calcium voltage-gated channel subunit alpha1 A)
- ACE (angiotensin I converting enzyme)
- S100B (S100 calcium binding protein B)
- PTGS2 (prostaglandin-endoperoxide synthase 2)
- TLE5 (TLE family member 5, transcriptional modulator)
- LARS1 (leucyl-tRNA synthetase 1)
- OTC (ornithine transcarbamylase)
- ICAM1 (intercellular adhesion molecule 1)
- PTS (6-pyruvoyltetrahydropterin synthase)
- PRL (prolactin)
- DRD5 (dopamine receptor D5)
- KCNN3 (potassium calcium-activated channel subfamily N member 3)
- HCRTR1 (hypocretin receptor 1)
- NNT (nicotinamide nucleotide transhydrogenase)
- IL10 (interleukin 10)
- KIT (KIT proto-oncogene, receptor tyrosine kinase)
- CA1 (carbonic anhydrase 1)
- ATP1A2 (ATPase Na+/K+ transporting subunit alpha 2)
- AVP (arginine vasopressin)
- STAM (signal transducing adaptor molecule)
- COL4A1 (collagen type IV alpha 1 chain)
- MARCO (macrophage receptor with collagenous structure)
- FAS (Fas cell surface death receptor)
- MTR (5-methyltetrahydrofolate-homocysteine methyltransferase)
- PGR (progesterone receptor)
- CALCA (calcitonin related polypeptide alpha)
- INS (insulin)
- TGFB1 (transforming growth factor beta 1)
- MTHFR (methylenetetrahydrofolate reductase)
- EDNRA (endothelin receptor type A)
- CACNA1E (calcium voltage-gated channel subunit alpha1 E)
- NPL (N-acetylneuraminate pyruvate lyase)
- TERT (telomerase reverse transcriptase)
- SLC6A3 (solute carrier family 6 member 3)
- VEGFA (vascular endothelial growth factor A)
- RAMP1 (receptor activity modifying protein 1)
- COMT (catechol-O-methyltransferase)
- MEF2D (myocyte enhancer factor 2D)
- PSD (pleckstrin and Sec7 domain containing)
- TGFBR2 (transforming growth factor beta receptor 2)
- MUSK (muscle associated receptor tyrosine kinase)
- POLE (DNA polymerase epsilon, catalytic subunit)
- POLI (DNA polymerase iota)
- KY (kyphoscoliosis peptidase)
- KARS1 (lysyl-tRNA synthetase 1)
- DAO (D-amino acid oxidase)
- TRPV1 (transient receptor potential cation channel subfamily V member 1)
- FOS (Fos proto-oncogene, AP-1 transcription factor subunit)
- HP (haptoglobin)
- ARC (activity regulated cytoskeleton associated protein)
- ECD (ecdysoneless cell cycle regulator)
- VARS1 (valyl-tRNA synthetase 1)
- NTS (neurotensin)
- SCN1A (sodium voltage-gated channel alpha subunit 1)
- NOS2 (nitric oxide synthase 2)
- DRD1 (dopamine receptor D1)
- TTPA (alpha tocopherol transfer protein)
- NPY (neuropeptide Y)
- NAV1 (neuron navigator 1)
- PALM (paralemmin)
- CD14 (CD14 molecule)
- SLC6A4 (solute carrier family 6 member 4)
- TRPM8 (transient receptor potential cation channel subfamily M member 8)
- CTH (cystathionine gamma-lyase)
- CAD (carbamoyl-phosphate synthetase 2, aspartate transcarbamylase, and dihydroorotase)
- CRP (C-reactive protein)
- PRDM16 (PR/SET domain 16)
- VWF (von Willebrand factor)
- REN (renin)
- C7 (complement C7)
- MAOA (monoamine oxidase A)
- CPD (carboxypeptidase D)
- CAV2 (caveolin 2)
- ADRA2A (adrenoceptor alpha 2A)
- CAST (calpastatin)
- PRRT2 (proline rich transmembrane protein 2)
- PHACTR1 (phosphatase and actin regulator 1)
- TNF (tumor necrosis factor)
- KCNK18 (potassium two pore domain channel subfamily K member 18)
- MAL (mal, T cell differentiation protein (MAL blood group))
- GRIA3 (glutamate ionotropic receptor AMPA type subunit 3)
- APOE (apolipoprotein E)
- F2 (coagulation factor II, thrombin)
- ANG (angiogenin)
- TG (thyroglobulin)
- LYN (LYN proto-oncogene, Src family tyrosine kinase)
- CA2 (carbonic anhydrase 2)
- STX1A (syntaxin 1A)
- LRP1 (LDL receptor related protein 1)
- DRD2 (dopamine receptor D2)
- DBH (dopamine beta-hydroxylase)
- NGF (nerve growth factor)
- C3 (complement C3)
- VIP (vasoactive intestinal peptide)
- PIP (prolactin induced protein)
- CIC (capicua transcriptional repressor)
- ABR (ABR activator of RhoGEF and GTPase)
